# ZNF592 (zinc finger protein 592)

Organism: Homo sapiens
Source: TFLink, small- and large-scale evidence

Targets (1640):
CHID1, PPEF1, TEX30, UBE2G1, TMEM186, CHCHD10, KMT2C, SPTSSB, VPS26C, CASTOR2, TMEM131L, RYBP, GABPA, GATAD2A, TMEM14B, MID1IP1, POLR3E, NIBAN2, SNF8, ING4, MAPRE2, MAP2K2, SLC7A5, UBXN11, ZNF775,
PTP4A1, NARF, SSC4D, CIRBP, FAM174B, IP6K1, NFE2L1, PPIH, POGK, PDHB, TEAD3, MIER2, MAP7, GGT1, ALDH1A2, ERP44, WEE1, KLHL6, SRRT, CFLAR, ZNF12, VPS16, BOD1, ITGB4, GGA2,
RPS26, LACC1, PDF, CP, ODC1, R3HCC1, NFIB, E2F6, BCAS3, SUDS3, LSM10, WSB1, LASP1, EEIG2, MXD1, MRPL22, CELF1, UPF1, NME6, CIAO3, GRK4, CFB, SERPINB6, IMPA2, LRSAM1,
DEAF1, AVPI1, TSLIG3B, TMEM116, ATIC, RAB7A, ESYT2, DFFA, CPEB4, TSSK3, TPRA1, DNAJA3, KLRG2, CCDC122, STK40, ATP5MC2, CCAR1, NSFL1C, SUCLA2, PFKFB3, CNOT6, CRYBG2, MATR3, TBX6, TMEM80,
HOXB6, RIOX1, UROS, STAU1, KCNAB1, GTF2F2, JKAMP, FOXK1, NUFIP2, TASOR, SORBS1, SYT12, YBX1, CLDN12, NRDE2, AP1G1, B9D2, TTLL4, SEC61A2, GSTP1, OXSR1, TKT, PTCD3, PCNX4, NCOA5,
ADNP, EZR, NFE2L3, TXLNA, PINK1, ATG13, CHLSN, OXA1L, KBTBD6, PHF19, KIAA2013, IGDCC4, PLEKHG4, ALOXE3, POMT2, RAMAC, PROKR1, DNAAF5, NELFE, RHEB, CCDC85C, BTBD19, DR1, RSRC2, UFSP1,
SLC35D4, DNM2, NOM1, PER3, WDR36, UBE2V1, MTHFR, SETDB2, PPM1A, LRRC8D, SF3A2, RSRP1, TARS1, TRMT10B, ATP5F1A, PLEKHA1, SLC39A13, FBXW5, SLC25A6, CNIH3, HYAL3, TUBB2A, POLE4, SMARCC2, CCDC88C,
SDF4, HMCES, GOPC, MASP2, VARS1, DGKZ, RPS11, SERPINE1, SEPTIN9, ING5, LSM14A, CWC25, MAPKAPK5, SGPL1, ESF1, MRTO4, OSBPL8, SPINT2, NOC4L, ZKSCAN2, SHROOM1, LRP3, PGBD2, CTU2, RNF149,
CERS4, SLC7A6OS, TMEM248, INVS, SRGAP3, ARHGAP22, LIG1, PDIA5, SLC44A1, LEPROTL1, KIAA1958, FAM124B, TRMO, PLPBP, RAPGEF1, PEDS1, OPN3, NDUFA13, GPR160, SLC4A2, TRIP6, RDH13, DDX50, PRELID3A, ZNF398,
ZCCHC7, GREB1, BTNL9, CAPRIN1, SYT5, RHOG, NKD2, APOO, ANKIB1, NGLY1, SLCO4A1, RNF138, SSR3, ISCU, DYNC1LI2, GFM1, DNA2, C8G, HTATIP2, RFC1, RILP, FN3K, VPS29, SKIDA1, POM121C,
SEMA3C, ALG5, ZMYND8, GNL3L, RPL37, OXSM, CD22, ZNF592, CYLD, MAJIN, GLOD5, RORC, DHX58, IL40, KATNA1, INTS4, SFT2D2, ZMYM4, PPA1, TRPV2, LHPP, HILPDA, ANGPTL6, CDCA4, SH3BGR,
CERS6, ANKRD53, SIDT2, STARD9, ARMC7, CCS, RNH1, DYM, SART3, CISD3, NPL, DRC4, THSD4, EIF4ENIF1, C1orf159, RNF4, PDS5A, MIA2, C2orf92, REX1BD, PHF8, ADAR, PCBP4, PAAT, LHX6,
CTBP1, AKAP11, EIF3L, CAND1, MRPL27, WDR83, PPP6R3, ARHGDIA, TNFRSF1B, HMX3, RNF223, NKX3-2, MADD, TMEM40, CAV1, AAAS, CLTB, UBE2D2, RHNO1, HMGA1, CPNE2, BAG6, TRIM23, RLIM, RASGRF1,
TONSL, METTL5, DEF8, FTSJ3, EMC1, FLNB, TEX14, TOMM34, METTL26, TULP2, LUC7L3, HMOX2, RBM26, AKAP10, FXYD5, SUPT16H, UBE2F, CHD9, RIN3, FNBP4, REEP3, ZNF248, ICAM2, ZNF707, FAM171A2,
CAP1, POLR3G, DUS1L, TCTN1, TRAF4, ANO10, GGACT, THUMPD3, CARMIL2, KSR1, FBXO38, SNX5, HRAS, IRX3, XYLB, VWA1, DGAT2, RHOH, ZNF581, TNFRSF8, ATP2A2, PUF60, KCNN4, HMG20A, JPT2,
NCOA3, GRN, PTPA, REV1, AGAP4, SHLD3, FADS1, ASAP3, TIPE1, KLC1, ZNF331, S100Z, EHF, ATG12, VCF1, GALNS, LEMD2, DST, AGPAT3, MPDU1, PEMT, R3HDM2, RC3H2, OCIAD1, TYSND1,
AKR1A1, DNMT3B, RGCC, HNRNPA0, SLX9, MPHOSPH6, PRICKLE3, SRP19, EZH1, GPR176, FBXW11, CRAMP1, GFY, PCNX1, BTAF1, TXNRD1, ARL16, LZTR1, CDKL3, DEGS1, FAM50A, ASPSCR1, MRPL53, MAPRE1, RANBP10,
C2CD2, ZNF668, GNAS, DDX51, CARM1, HSPA9, IDH3B, NUDT4, ACBD4, PPFIA3, GLS, ABHD14B, TRIM8, TMEM63B, ZNF746, ZSWIM9, ADK, JADE1, SYT17, MLPH, TOMM20, H4C1, IL6, NBPF11, KLK12,
SZRD1, ABHD14A-ACY1, EOLA2, C2orf42, GPR107, FRMD8, MACROH2A1, EPHX2, CCDC144A, CALCOCO1, IFI27, PYGM, CXCL11, ZFP91-CNTF, REN, IWS1, S100A2, SURF6, FBXL18, RENBP, MRPL43, MMP11, PPFIA4, REXO2, SRRM3,
UBE2V2, MAX, CDIP1, CREM, PREX1, STUB1, EBAG9, RABGGTA, DEPDC7, GAB2, SFT2D3, HEXIM1, AZIN1, FICD, ACER3, SACM1L, IFI16, SP1, DUSP14, HMMR, HLTF, CYB561, CLPX, TMEM144, TPM4,
PPM1L, HMBS, RAB29, FNIP2, SEC14L1, EED, RBM28, C5AR2, DIAPH1, HIKESHI, METTL13, MECR, ZNF598, OPLAH, KLHL17, SMIM5, VPS9D1, DNAAF4, MAPK8, FOXRED2, C11orf68, NDC1, MVK, NADK, USF2,
EGLN2, CHD7, INF2, MEPCE, MAP4K4, SCARB2, CATSPERG, GMEB1, MARVELD1, B3GAT3, SPG11, ZMAT1, ASPH, ADRM1, PACSIN3, DMAC2L, NT5C, CXCL16, RFFL, RAB3IL1, HOXB3, PLLP, PXN, UTP14A, JUND,
ANKRD50, AHCTF1, TGFBR3, BTRC, LAMTOR1, PPP4R2, PER1, CCDC57, CDC16, BFAR, DUSP28, WDPCP, NME1, CYB561D2, TRIM47, SOD2, L3HYPDH, MAPK8IP3, TBCK, RRP36, TMEM183A, ZNF646, ASCC2, FARSA, SLC34A1,
MC1R, CDH1, RCE1, DHRS13, NOXA1, CAST, MRPL33, RIBC2, SLC33A2, PNPO, CASC3, RIOK2, RRP1, SPAG4, FABP5, AP2S1, NUMBL, SRGAP2, WDR26, MRPL52, MCRIP2, BUB1B, MRPS21, VSIG10L, N4BP2,
LAMB3, PMS2, NOC3L, UBE2G2, WNT10A, SNX25, IL1R1, ZNF644, WDR83OS, IRX2, KLHL21, TSNARE1, VMP1, RAD9A, ACTR3C, ZFAND5, AGO3, KHNYN, CARINH, RRS1, MTMR10, SNAI1, ANKRD13A, ARHGEF6, EML3,
ZGPAT, NCOA4, HJV, CPSF1, SRRM2, NOTUM, PEDS1-UBE2V1, NAGLU, ZBTB38, ARLN, CTDSP1, CACTIN, SLC2A1, ZNF444, RHBDD1, RRP1B, TSPAN14, STC2, TMED3, EVI5, ZNRF1, BCAT1, MYH9, SYPL1, RAB4A,
ETV2, PTHLH, SUPT5H, HSF2BP, METTL25, KLF6, SEL1L, TEX19, RALGDS, USP11, SPDYC, PYCR2, HMBOX1, GTF3C3, ZNF250, BIRC5, STK17A, ARF1, TRIB3, ARHGEF5, VMA21, TRIM39, HDGF, LACTB2, CTTN,
RHBDD3, VILL, CPQ, SH2B2, DEK, ACSL3, ATMIN, CST9, ZNF584, SBNO1, ZNF7, STOML1, NR6A1, UGGT1, MAPK3, CC2D1A, FAM133B, ANKRD36B, SIAH1, IL5, USP10, TFAP2A, YTHDF1, PPFIA1, MCCC2,
AMN1, SLC17A5, HLCS, FSCN1, PRSS8, SGTA, RAB8A, CRAT, RPL13, PRMT7, ZNF8, ADHFE1, PHACTR1, SDC3, PCIF1, LARP1, MAP1LC3B, GOLGA5, ECHDC3, ZNF280D, MCL1, TCERG1, TANGO6, PLK3, SUPV3L1,
KAT5, ADSS2, SNAPC4, PARP12, PTP4A2, ATP5PF, TBC1D31, FHL2, KRIT1, ZNF566, CNTD1, DGUOK, TIMM50, RGS10, ZNF747, PRKAB2, EMG1, MGAT1, FOXK2, DRAP1, MYBBP1A, PPP2R2D, KMT5B, LY6E, RNPC3,
CTSD, PMM2, EIF5A2, CMTM3, RNF145, UBAC1, IFTAP, HDAC2, GCLC, VPS4A, RMP64, WBP1L, TOMM40, KSR2, CCDC137, SLCO2B1, SLC38A1, LTBR, RPS20, ZFP91, USP22, CD59, RHCE, KHSRP, ENDOD1,
EOGT, ZFYVE28, CFAP99, ULK3, SUSD3, ODR4, DNAJA1, MDN1, TSLIG1, HNRNPH1, RMI2, TSPO, LIMD1, FAM174C, FCSK, TLE3, SLC19A1, HACD2, USP14, ZNF48, TMBIM1, TCP10L, RBM17, ST3GAL5, TSSC4,
MAPT, TMC8, ZNF32, ABCC5, NEU4, CCDC8, CTCFL, STAT6, MAG, PANK4, RPTOR, LRRC61, C9orf85, TDP2, KLF10, CTSF, UQCC1, BCL9L, SEMA3B, KLHDC10, PSD4, CAB39, CARD8, COQ8A, ST3GAL2,
SRSF4, HFE, TP53, STK25, ABCF3, RAB6A, CCDC136, RNF130, DENND1A, DHX40, ZNF384, RELT, ATF7IP2, EXD1, MEF2D, CISD2, NBPF12, PLCB2, ZNF341, ZNF282, BAIAP2L1, NOSIP, EME1, SNRNP70, PAICS,
WRAP53, ABCC3, SEC16B, PTRH2, KIAA0232, RNF213, MARCHF10, TXNIP, FBXL5, IFRD2, ZFX, TMEM184A, ZC3H7A, OSCP1, SMC3, KCNH1, GLG1, DNALI1, MTREX, CSTF3, G6PD, ICE1, SLC6A6, SMARCD2, ELOVL2,
FEM1A, RAE1, KDM3B, ZNF408, RPS27, ERI1, ABCA5, LARP1B, NFIA, SH3TC1, TMEM201, SH2D6, ZMIZ2, CDK5RAP3, PGGHG, TCF25, ARL4A, SLC5A3, PPT1, ASTE1, MLXIP, APPL2, BICD2, PCCB, STXBP2,
SRGAP1, RBM8A, MTERF3, PPP1R3F, HERC1, C19orf38, TSLIG2, PAFAH1B1, PRKCSH, RNF38, ITGAE, CTSH, SEH1L, PITX1, CEP131, CCDC106, ARF6, MRPS6, AGPS, NR0B2, INPP4A, ZNF513, POLR3A, NUP210, AGPAT5,
ANTKMT, STRIP1, SNX9, ISLR2, KIFC1, DIABLO, MMRN2, ALDH16A1, DPP3, DHDDS, RBBP8NL, TBX10, HADHA, CKLF, KLF11, COCH, SMIM10L1, DNAJC12, CISD1, TBCD, NRARP, SMPD2, DLD, PHF20, ZFYVE1,
POLG, TRAPPC13, ZMYND15, PRPF40B, KNL1, TMEM258, POU2F2, PABPC4, ARFGAP3, ZFYVE27, PTMA, LCA5L, ITGA3, PIEZO1, TRA2B, NME2, CCND1, CNOT2, FAM78A, KIF2A, RNF166, MGA, JMJD6, NAGA, AIMP2,
ZNF460, DOCK1, KCTD10, IFITM2, ORAI1, MEST, CYTH3, GNG4, MYO1D, SAMD9L, NAPSA, FAM32A, NEK11, XKR9, NUP98, DHRSX, CAPN7, NOS3, ZNF155, PNPLA6, YPEL3, NDUFS3, PECAM1, TBXAS1, PPP1R14B,
RIOX2, ZFAND4, TACC1, DCAKD, ALKBH2, WDSUB1, AHCYL2, MMP24OS, CHML, PCBD2, SRSF5, PPP1R3D, GNPTAB, BCL7C, MIDN, RANBP2, ANXA11, NSD3, ASB8, LTO1, MGME1, RHPN2, DNAJC11, NUDT13, NMRAL1,
NADK2, SH3GL1, NYAP1, LRRC41, FAM234A, CTHRC1, MSL3, TSNAXIP1, HES1, WWP2, EOLA1, CNOT9, PTPRS, LETMD1, CILP2, FBXO34, IL4I1, STAR, VTI1B, KLHL20, COA3, SSBP4, MELTF, ACSF3, NRF1,
SAXO5, AP3S1, SMAD2, CTNNBL1, PROCR, FAAP20, UBE2D3, ABCA3, TRIM59, EEF2K, CDK5, FADS2, MORC2, CFAP418, UQCRH, PLXND1, EVA1C, LGALS8, PHB2, PLSCR3, ARFGEF2, EML4, PRKCQ, ZGLP1, SNX18,
SLC7A7, ZNF226, NCAPD3, HADHB, ATP5F1B, POLD1, HARS2, OPA1, CBX7, TASOR2, TRPC4AP, GNA13, NSD1, LTBP4, DDX55, HMGB1, MEX3C, UBA5, TMEM11, RASIP1, ALDOA, RPL31, FKBP5, F2RL3, REPIN1,
MEIOB, ZSCAN31, SLC60A2, SCAND3, LSM11, LRRC14B, TSSK6, RCC2, C8orf44, VAC14, SLC29A1, TMEM161B, PIWIL4, CHMP4B, CSRP1, ATP7B, ELOVL3, TGIF2, ZNF496, RBM4, DPP9, FCGR3A, FBXO42, HMGXB3, KLHL22,
PRDX3, TRAP1, RHOBTB1, PRKAR1B, PRDM15, MACC1, PIR, RERE, ARF4, TRIM45, UCKL1, GYPA, UBXN8, RWDD3, SLC3A2, TMEM165, UBE2F-SCLY, SLC2A4, DLGAP4, MGLL, PDS5B, PROCA1, ACACA, SRSF1, PTCD1,
ZNF609, WT1, SMIM12, XPO7, ATP5MF, FAM217B, USP37, PRAF2, RYK, TMC6, HOMER2, DDX23, VPS13D, GPCPD1, CHMP3, SETD2, L2HGDH, SCARB1, STX1A, ZSCAN5A, CLPB, REXO1, MCRS1, TNFRSF10C, DCTPP1,
PDE4A, ZNRF2, CSNK1G1, CASP7, FPGS, TMED1, ATP5MF-PTCD1, SCRIB, CCDC88B, COMTD1, PLSCR1, WNT2B, IMMP2L, SHLD1, DDX19B, TYW2, ARHGAP1, PPAT, H3-3A, TBCB, ATP9B, PTDSS1, HACD3, PIM3, MYO18A,
HDHD5, KLF13, EIF2AK1, PUM2, DNAH10, ELOVL1, CBLN3, PDE12, GIT1, NETO2, CLDN4, INSR, PKN1, KRR1, CDKN2C, UTP11, HEMK2, UFL1, GTF2IRD1, SLC25A45, MDH1, PTDSS2, PGD, ANKRD28, SDHC,
UBTD1, CCDC6, DYNLT4, GAREM2, SLC6A19, DNAJA2, GCFC2, EMD, PARK7, BCL7B, TTC39A, SLC35F6, GPR180, SYNGR3, BCAS4, DEUP1, HCFC1, RADIL, CAB39L, HNRNPF, ZNF280C, KANSL3, LRRC37A3, EXOC7, CCDC174,
SUPT3H, SETD4, CFAP97, TMEM187, HSPG2, MRPL20, NEK3, GCN1, TARBP2, POU6F1, GCLM, RPS6KA3, SBNO2, STAU2, TRNAU1AP, CCDC83, LUC7L, TOLLIP, CDK5RAP2, P2RX2, SYCP2, USP32, CXCL3, ATG16L2, ALDH3B1,
PARVB, AMOTL2, GRK6, SNX27, F2RL2, TPR, FZD6, IL10RA, PC, CDCA3, HS1BP3, VCPIP1, NAGK, TMEM44, WIPF2, STN1, CANT1, TTC13, SHF, MAZ, IBA57, GOSR2, RSAD1, PEAK1, EHD1,
WIZ, JOSD1, PUS1, DNLZ, IL13RA1, RAB11A, ATP2A3, OTUD4, ZFPM2, RHOF, MAPK6, PAXIP1, BRME1, DEDD, ANKLE2, CCDC125, GSN, BMP8B, BCAP29, LMCD1, VDAC2, PRKACA, GFUS, RAD51C, NUP62,
UCP3, ATF5, PIH1D1, WARS2, C12orf76, PBX3, RPL12, CCDC59, VPS36, STEAP1B, CAPZA2, GOLGA8A, RPS13, WHRN, PIP4K2A, FEN1, SPOPL, TWNK, CSNK1D, TBC1D7, RAD9B, SCAPER, LPXN, SKA1, CACNA2D4,
BUB3, AGL, RPL10, HARS1, EWSR1, THEM6, NDST2, ADSS1, TFEB, ZNF77, DNPH1, ADD2, PNMT, NANP, FAM76A, BCKDK, PTPMT1, EIF2D, CHCHD1, WDR76, ALDH5A1, HLF, UQCRQ, CRK, NTPCR,
TOB1, ATP2B1, TMEM268, SEPTIN5, TUBGCP3, TTLL12, ELOVL5, IDH2, DHX8, DHX29, UCP2, ADI1, SLC9D1, BDP1, SLC26A4, KCNC3, STKLD1, HIPK2, POLR1A, C1orf198, HNRNPU, CIC, POLE2, FBXO31, DBP,
USP49, LIN7B, EEA1, IL34, PIGL, EBNA1BP2, NDUFAF5, ATP2B4, NAA80, SLC39A14, MITF, ABHD17B, SEC24B, VPS37D, DLG5, CHD2, NUDT4B, TNIP2, SEC24C, SIRT7, FBXL19, ARFRP1, ROM1, RAD54B, SMPD3,
ICAM1, COPS6, AEBP2, PUM1, ZNF385A, MIS18BP1, ZBTB35, C5orf15, HELZ, ARV1, SYF2, METTL23, CENPA, CUL4B, ANKRD65, FOXD1, PICK1, WTAP, C17orf58, ANKRD52, CYC1, MOB3A, TELO2, SREBF1, ZNF276,
ARHGAP25, GPR3, CLCN7, SKAP1, PSMB4, BACH1, FANCL, FAM24B, LDLRAD4, TRAPPC8, BEND6, PLEKHJ1, NPRL2, PHLPP2, CAPG, LEMD3, LRP5, ESD, TAF2, SLC7A8, PXK, FAM53A, SMC1B, ADAP1, ERP29,
STX3, DGCR8, GTF3C4, IGF1R, TK2, SUMO2, CALM1, SAYSD1, VDR, DERL2, SYT8, IRF2BP2, CCDC183, ACSM3, PPP4R1, EIF2B5, CCDC120, NSUN5, SPHK1, PRCC, TEX22, RPH3AL, DOK7, SOX6, WASF2,
NCOA6, IMPDH2, COPS7A, SP2, LRFN4, ZNF580, PPP1CA, SLC25A10, CALM2, ACCS, CKLF-CMTM1, TCEA2, FAM222A, NUDCD2, COASY, MTNAP1, SLC43A3, ANKRD54, CYP2R1, GLS2, NEK8, CAPNS1, ANP32B, RHOBTB3, INTS1,
BRF1, TOM1L2, RHOT2, LRRC56, NAPEPLD, SMIM10, BMP1, MFAP3L, ARHGAP45, RBBP4, ARRDC4, EXD3, RFX2, ODAD3, ACADM, SURF4, GTF3A, MTHFD1, CHP1, NDUFA10, SLC9A5, PSMB6, MAPK1, PPAN, WDR89,
SCAMP5, ADCK2, RAD50, NOP14, LAGE3, EIF3B, LDHA, PSMC5, LNX1, PDE3B, DENND6B, ZNF628, HSP90AA1, GPSM3, EXO5, EPDR1, NMT1, SLC2A9, CHST10, MIS12, CHST1, COL4A2, ZNF76, PRDM4, PKNOX1,
C15orf61, SCML2, FBXW4, CDK20, WRNIP1, MAK16, COL9A2, ACBD5, NXT1, ALCAM, CEP350, ECE1, MALSU1, CALM3, HNRNPL, IKZF3, HMGN1, SMURF2, PPP1R12C, PEX14, ZNF510, C2, MCRIP1, ITGAM, TRIM33,
KNTC1, ENGASE, GDI2, DPP7, EFHB, MED16, UBTF, SRXN1, DEF6, NECTIN2, TEDC1, C6orf62, SEPHS2, PLXDC1, B3GNT4, BPTF, CEP68, WDR74, ARHGEF10, SLC12A2, POLR2I, KCTD5, METTL2B, PLEKHG2, PNPT1,
KRT7, INTS9, VPS37B, UPF2, VPS26B, NR2F2, APMAP, KDM3A, TULP3, NUMA1, CENATAC, AFF4, POLR1B, FBXO30, TCFL5
